Type III Interferon-Mediated Signaling Pathway (GO:0038196)
Homo sapiens, Enrichr library GO Biological Process 2026

Set type: genes annotated to a Gene Ontology biological process
Resource: http://www.geneontology.org/

Genes (9):
- IFNGR2 (interferon gamma receptor 2)
- IFNGR1 (interferon gamma receptor 1)
- IFNL3 (interferon lambda 3)
- IFNG (interferon gamma)
- IFNL1 (interferon lambda 1)
- IFNLR1 (interferon lambda receptor 1)
- IFNL4 (interferon lambda 4 (gene/pseudogene))
- IFNL2 (interferon lambda 2)
- IL10RB (interleukin 10 receptor subunit beta)
